# combined oxidative phosphorylation deficiency 10

Organism: Homo sapiens
Source: Rat Genome Database disease ontology annotations
Evidence codes: IAGP association of genotype and phenotype

A combined oxidative phosphorylation deficiency characterized by hypertrophic cardiomyopathy and lactic acidosis that has material basis in homozygous or compound heterozygous mutation in the MTO1 gene on chromosome 6q13.

Genes annotated directly (1):
- MTO1 (mitochondrial tRNA translation optimization 1): IAGP from ClinVar; IAGP from OMIM; IAGP from ClinVar PMID:16199547; 8 more

Identifier: DOID:0111480
Synonyms: COXPD10; infantile hypertrophic mitochondrial cardiomyopathy, and lactic acidosis; mitochondrial hypertrophic cardiomyopathy with lactic acidosis due to MTO1 deficiency; MTO1-RELATED CONDITION
Parent terms: is a autosomal recessive disease; is a combined oxidative phosphorylation deficiency
